# 15051756-Table2

Organism: Homo sapiens
Source: Enrichr library GeneSigDB
Set type: gene signatures transcribed from tables of published papers
Resource: https://pubmed.ncbi.nlm.nih.gov/22110038/

Genes (20):
- ADAMTS12 (ADAM metallopeptidase with thrombospondin type 1 motif 12)
- ADGRE3 (adhesion G protein-coupled receptor E3)
- AGXT (alanine--glyoxylate aminotransferase)
- APOC1 (apolipoprotein C1)
- CAPG (capping actin protein, gelsolin like)
- CATSPERZ (catsper channel auxiliary subunit zeta)
- CDH17 (cadherin 17)
- CHD2 (chromodomain helicase DNA binding protein 2)
- EPM2A (EPM2A glucan phosphatase, laforin)
- GAGE2A (G antigen 2A)
- KLF5 (KLF transcription factor 5)
- LAT (linker for activation of T cells)
- LDLRAP1 (low density lipoprotein receptor adaptor protein 1)
- LILRA6 (leukocyte immunoglobulin like receptor A6)
- NUFIP1 (nuclear FMR1 interacting protein 1)
- PADI4 (peptidyl arginine deiminase 4)
- RCC1 (regulator of chromosome condensation 1)
- RP1-50O24.8
- RP11-89N17.1
- YWHAH (tyrosine 3-monooxygenase/tryptophan 5-monooxygenase activation protein eta)

Study: PMID:15051756
